negative regulation of digestive system process
Drosophila melanogaster, Gene Ontology annotations

Any process that decreases the frequency, rate or extent of a digestive system process, a physical, chemical, or biochemical process carried out by living organisms to break down ingested nutrients into components that may be easily absorbed and directed into metabolism.

Identifier: GO:0060457
Parent terms: is a regulation of digestive system process; is a negative regulation of multicellular organismal process
Regulates: negatively regulates digestive system process
Aspect: biological process
Evidence codes: IDA direct assay

Genes annotated directly (1):
- Ms (Myosuppressin): involved in, IDA PMID:22613084
